Factor: MBD4 (methyl-CpG binding domain 4, DNA glycosylase) (part 10 of 11)
Species: Homo sapiens
Database: GTRD 20.06
Method: at least one ChIP-seq meta-cluster of the factor in the promoter, -1000 to +100 bp from the transcription start site

Bound genes, continued:
EFCAB13 SNORD71 VPS26BP1 RNA5SP354 SENP7 FDX1 ARFRP1 AC113192.3 SLC41A2 ANO2 PTPRC GNG12 NAB2 FAM111B RBM24 PCDH10-DT POP1 MIR6726 ING4 ZNF83 IKZF1 RPS2 ENSG00000234466 ENSG00000256007 SNORA47
AL355076.2 AC003965.2 GSTM4 SYCP3 LOC117779438 ENSG00000230710 PORCN AP002336.1 ENSG00000255007 GTF3C5 AC092337.1 RN7SKP115 SCGB1A1 ZNF311 ENSG00000253894 ENSG00000252284 ENSG00000251638 BRI3BP FHIP2B IRF2 DLX4 HK3 ELK4 ENSG00000254902 PMS2P1
AC121338.2 RFTN2 PHF12 ENSG00000227708 PGAM2 RBM27 AC073283.2 RPS6KC1 PEX6 CLIC6 RNU6-457P RAB11FIP1 GALNT1 ENSG00000278982 HEY2-AS1 ENSG00000254553 GPAM MAPKAPK5 WHRN GDF11 MSH6 GTPBP6 AC092376.1 MARK1 MIR551B
MRGPRE TTC29 ENSG00000224807 ENSG00000274004 AL139081.1 AC068759.1 LOC105370061 UPRT ZFP28-DT MTUS2 LOC124904411 AC010632.1 OR8G2P RPL31P36 AC136475.4 DNAH8 RPL24P2 MIR766 ENSG00000229399 OR52U1P ENSG00000261017 ENSG00000227776 ENSG00000257720 OVOL1 SH3YL1
STON2 LINC02554 ARID5A GNL2P1 RFX8 TNFAIP2 AC005586.2 CCDC191 PIGY AC091564.6 C1GALT1C1 SCML1 ENSG00000271380 APOE SOCS7 APTX AMZ2 GJD2-DT DNAJB6P8 P4HA2 GABARAPL1 CTNND2 AC093510.2 HACE1 ZNF679
AL645608.8 AGAP2-AS1 LOC105373888 LEKR1 RPS19P1 CRISPLD2 DHRS4L1 MIR302CHG CALML6 TRAK1 SOS2 LINC02731 PSMC3IP ENSG00000137843 AC026471.1 ENSG00000224854 ENSG00000269565 ADAMTS12 CRPPA H3P1 CHST14 TPRG1-AS2 HOXC9 PPP1R14C PROKR1
ENSG00000276632 AC008945.1 GRM7 COPS6 MIR652 COL4A2-AS1 COL6A3 ENSG00000261197 MIR7848 USP17L7 TMEM191A ENSG00000205534 CLIP4 ENSG00000276116 ANKRD37 CFDP1 ENSG00000258091 ELOVL4 MIR873 SYBU ENSG00000251974 PRSS33 NFIB-AS1 MIR193A SLC2A2
LOC102724178 ZBTB8B ZBTB4 TENT5A HNRNPCP7 ENSG00000256721 AL049597.2 RNU1-138P PPM1N ENSG00000233203 SLC26A9 ENSG00000229400 GMFB MAG ENSG00000232874 C10orf105 NUP153 LIMA1 PPP2R1A ICAM4 AL034349.1 ENSG00000270997 ENSG00000254678 SCRN3 ANAPC10
RNA5SP241 SDHA LINC02525 UFM1 RIPPLY2 HRH1 SH3BP5-AS1 CTBS ENSG00000281162 PRPF6 ENSG00000279140 OR5H5P LINC02984 STRN MIR556 MTCO1P11 ELN-AS1 ENSG00000231547 ENSG00000269037 BCL2 AC109347.2 ENSG00000238344 TRBJ2-3 MKI67 ENSG00000255672
KISS1 GK2 EXOC1 CASP1 EFCAB11 XPC CFAP100-DT KLF5 NLGN4Y-AS1 NRAV BIRC3 AL928654.2 C19orf81 TYMS PHLDA1-AS1 AL512288.1 RNU6-1054P LOC102724023 EXOC1L MIR548AS ENSG00000279791 RNU6-791P TRAV9-2 AC025370.1 ASB9
MACC1-AS1 CYP2A13 TMEM210 RPS10P13 PRRC2A ENSG00000248840 VARS2 ABITRAM TCIM ENSG00000228350 CUEDC2 CAMKV ENSG00000226324 PIP4K2C RASGEF1B SLC35F1 ENSG00000224311 MIR28 PSMA5 AL139118.1 CGRRF1 PTEN ANKDD1B ENSG00000228480 PTAR1
MGAT4EP AC027237.4 KCNIP4 RCC2 ENSG00000226756 LINC01012 SCO2 BPHL IGLV11-55 ENSG00000239552 PHOSPHO2 ENSG00000280365 DNAH5 PDIA5 PROP1 SSU72P1 ARHGEF4-AS1 RNU6-986P CRB1 LOC105375903 MIR629 ENSG00000280407 PCOLCE-AS1 ENSG00000274709 TBC1D4
SMU1 AC093158.1 LINC02392 LOC124900226 ENSG00000230400 MIR4258 ENSG00000225880 SPTLC2 MAGEE1 CASS4 DIAPH1-AS1 KRTAP3-1 LOC100422399 RN7SL230P PIGG ENSG00000225334 TAS1R1 ENSG00000237922 OSBPL8 ACSM6 SLC19A2 ZNHIT2 AL049836.2 G6PC2 LINC02754
TBC1D14 C2orf42 RNU6-542P PRAM1 ENSG00000226580 CDK11B SBK2 SUPT20HL1 DESI2 LOC124901037 ENSG00000235489 MIR3122 MIR3972 AGL ENSG00000215086 VIM-AS1 CRADD-AS1 TMEM51 FAM234A EGLN1 MAP7-AS1 ABCD1 CFAP77 AVIL FMR1
UNCX ZNF775 MIR641 AL353651.1 TNIP2 LOC124904137 ENSG00000261485 TSPAN6 THRSP CDR2 AC055758.1 LINC01766 GSTCD THEM5 AC008040.5 GEM G6PC3 ANP32AP1 NPFFR2 ENSG00000279766 DNAJB13 NR2F2-AS1 OMD EVC2 LINC02957
LRFN2 AL121989.1 MIR4498 LINC03140 RAD21 MIR3666 ENSG00000262001 RNA5SP233 KPNA7 AC012306.2 AC012467.1 TNFRSF18 OR5I1 RHOA PMM1 CD160 ENSG00000282933 AC087627.1 PTGFR ENSG00000256287 SUPT16H ICAM5 MT-TI EVPL MAPK1IP1L
ADAT2 RNU6-605P SLC35A2 AC008164.1 TMEM97 SPTB AL355483.2 MBP ENSG00000279834 RAB11FIP3 RN7SL592P ENSG00000259316 TBC1D32 ACSBG2 ENSG00000280220 PCDHGC3 ENSG00000243085 RNF222 ALKBH2 LOC124902108 BRSK2 DENND1A MTA2 DYRK1B PRDM6
ENSG00000259496 FES PPP2R5E AC079598.1 NOTCH2NLA ENSG00000243675 TMEM185B PRIMA1 LINC02877 HSH2D P4HTM SH3BP5L ENSG00000232118 FPR1 MAPKAPK5-AS1 AFTPH ENSG00000233170 ENSG00000280003 GARIN2 LOC100129589 TUBB4A ENSG00000256717 KC6 ENSG00000267952 WFS1
NIF3L1 PROX1-AS1 RNY3P7 MIR7154 AL133243.1 ZNF570 GOLGA7B AC079834.2 ITGB3BP DYNLT3 RXFP1 AL139130.1 TTTY5 RNU6-1003P CHRM3-AS2 AP000356.1 MIR5700 ENSG00000249545 ENSG00000248461 TYMSP2 VPS33B RPL13A SLC25A23 TMEM106A AC078962.1
TNNT3 ENSG00000272933 OR5G5P PRSS22 LOC124900180 MIR4512 COMMD4 AC099329.1 RN7SL456P LINC01629 RNA5SP516 RETREG1 H3P43 NAT2 ZNF251 OR5L1 PTBP2 AC019118.2 AP001363.1 EEF1DP2 ENSG00000270782 MIDN PKIG ENSG00000224157 ENSG00000234663
CD82 CDV3 LRRFIP2 AL591770.1 ENSG00000245694 POLD2 AMDHD2 RN7SL660P ENSG00000274569 TLX1 ENSG00000281613 VAMP3 UBTD2 HCAR2 LINC02995 SAA2-SAA4 KIF22 FARS2-AS1 CLRN3 RCC2-AS1 IGHG2 CHD9NB SV2C ENSG00000248987 TIRAP-AS1
ENSG00000236957 ZNF230-DT APOBEC3F NSUN2 RAD21P1 CAPZA1 ENSG00000279507 MS4A4E PIK3R2 ENSG00000227160 AC018926.1 ENSG00000258560 ENSG00000216352 CNGB1 PRDM2 AL096869.3 RNU6-136P UBE2G1 AC107980.1 PTTG2 CACNA1I RIOK3 PPP4R3A SLCO3A1 ENSG00000241990
LOC107984643 FGA ENSG00000266441 ZMYM2 RNY1P11 PAQR9 TBX5 ENSG00000224653 LINC02268 ENSG00000269516 ENSG00000235351 AL357033.1 SNORA57 ENSG00000267144 SEMA7A GDF9 ENSG00000239455 LOC105377329 RAB35-AS1 ENSG00000259709 BMP2 MIR3667HG RAB23 ENSG00000279711 RN7SL408P
NUP214 ENSG00000266718 STEAP2 AC025171.4 SLC11A2 ENSG00000263809 PPP1R15A MEIOC SSTR2 AC021188.1 STK36 RPS5P3 ENSG00000237361 RPL8P4 SBF1P2 TENM4-AS1 ENSG00000279002 AC011352.1 SSUH2 AC073050.1 AP000345.2 FAM193A AL355336.1 ENSG00000240759 SLC68A1
ENSG00000236519 TRIM16 ENSG00000268595 AC010205.1 AC097110.1 RNA5-8SP7 ZBTB20 LRRC71 ENSG00000266984 VPS18 ZZZ3 EMX2 AC092155.1 ADAM22 TOP6BL AC024267.5 IL21R ENSG00000255045 AL157392.5 LOC100422024 RASGRF1-AS1 SCAND1 ENSG00000237956 ENSG00000186184 MRPS35
ACY3 RN7SL555P ENSG00000225760 RPS4Y1 AC243960.3 HEATR5A ENSG00000257763 AL008638.1 MIR194-1 ENSG00000255155 PALD1 AC015802.3 MON2 PI4KA MYO5BP2 F13A1 ENSG00000226789 AC012181.1 HYKK ENSG00000259430 MIR548H1 ENSG00000224358 TSEN54 IL31RA ENSG00000268564
HELB USP2-AS1 SVEP1 UBL5 NMTRS-TGA3-1 FIG4 PIDD1 OPRK1 ZNF615 TTLL11 DDIT4L TIMM8A AC022916.1 TIAL1P1 ZNF732 RBM4B TNNI3K MIR1915HG SYNE4 DOCK7-DT AL136984.1 LINC00316 BBLN ENSG00000267852 OXSM
ENSG00000267599 AC096947.1 HDGFL1 AC005774.2 LINC02613 AL138916.1 ENSG00000253385 ZIC1 ITPR1 KCNJ5-AS1 VPS51P5 LOXL1-AS1 FAM234B PPIL4 AC009831.1 TRBV10-1 AC015853.1 AC079305.3 HDDC3 KCNQ5 LOC105371597 SNORA60 LNC-RHL1 ENSG00000280412 NDEL1
PGAP4 SYN3 GTPBP2 IGFLR1 ENSG00000230240 GINS2 AC008269.2 EZR-AS1 TMEM175 GYS1 AC008808.1 G0S2 MGLL DYDC1 CAMK2N1 BBOX1-AS1 ABHD16A ENSG00000213310 S100A5 MTHFSD BCHE TMEM17 MIR3663 AP000942.2 ARL14EPL
AL139099.4 AC021491.1 AL391001.1 AL160408.3 IGHVII-60-1 ENSG00000276805 ENSG00000226825 ZNF630 DMAP1 ENSG00000240579 HIBCH SLC71A2 RPL6P12 SPZ1 ENSG00000279698 DCUN1D2 ATP10B PIGL NUDC AC108868.2 NIBAN1 FAM86B1 ENSG00000259337 RPS6 HAVCR2
BMPR1A TNFSF13B ENSG00000280161 CEL CHURC1-FNTB ENSG00000224344 RABL6 DDX19B ENSG00000215057 AC104623.1 NDUFAF2P1 CHID1 CSTB ASB14 ENSG00000223815 SLC25A30 FSAF1 RNA5SP451 ADAM9 MRTFA-AS1 LOC124905012 PCDHGB5 CHTF18 LOC105369167 ZYG11A
AOAH ZNFX1 ENSG00000259477 AC005324.5 INSYN2B GHR ENSG00000233529 LONRF3 RECQL5 SPON1 ZNG1E PPOX OR51E1 DDN-AS1 SNORD114-20 ENSG00000223841 SRFBP1 GPT2 MIR4746 MFSD2B ARHGEF2-AS1 AC009054.1 HMGCLL1 XXYLT1-AS1 ENSG00000279427
ENSG00000271022 RNU2-11P RNU6-217P TP53INP1 SBNO1-AS1 IGFBP7-AS1 ATP6V1E1 DSC2 ENO3 LURAP1 AL590666.1 ZNF823 MIR4728 MITF MIR4646 ENSG00000223890 BX322557.1 TPO FAAP100 FAM237B SLC16A1 LOC124900188 LINC02345 RPP40 TPCN1
DCAF8-DT ENSG00000230035 LSM6 MAP2K5-DT RN7SKP185 ENSG00000224933 AL035696.1 ARVCF HAUS2 ENSG00000249679 AHSG ENSG00000223768 ENSG00000253667 CBR1 TYK2 CD84 RSPH3 RERGL LINC03040 ZNF383 RPS21P7 ENSG00000275201 PTPRJ CARHSP1-DT ENSG00000256847
CACNA1D DGCR2 PELI3 C1orf74 LINC02102 AC118344.1 NUP54 UTP14A ATAD1 PGBD3P4 RPL10P2 ENSG00000226441 KLKP1 AP001065.2 TOMM40 BAIAP2-DT VPS28 SLC1A7 MGST1 AC025165.5 TFR2 SH3KBP1 GIMAP2 HGF EIF2B2
UBA6-DT AFF2 SIK2 GRK3 BNC2-AS1 BNIP3P39 USP30 AL807740.1 UCP3 ENSG00000275693 AC008735.1 ZNF43 LRP5L RPS3AP54 CEP85 MZB1 VPS37C RNU6-310P ENSG00000273998 LIMD2 PIGB ENSG00000262445 ENSG00000254453 ENSG00000229416 AC006946.3
ENSG00000262633 AC078820.1 SCN4B AL137246.2 HSPA4L SEPTIN11 GHRHR RNF40 TNFRSF10A EPHB3 OR6K6 TWIST1 NOP56 GLYATL1P2 RPL31P20 ENSG00000250522 Z97653.1 RPL36P11 MYO1H RGS19 AC092265.1 SYT9 WASH3P AC055764.2 AC007923.4
RPL17P43 DGUOK ENDOU ENSG00000230530 ENSG00000253885 RNU2-37P TM2D2 S1PR2 ADGRG1 LOC105378933 NXPH2 OR2I1 CZIB-DT NCAM2 RN7SL391P HECW1-IT1 PPP2CA PARD6G JAK2 DUSP18 ZC3H12D AP001267.1 MTCO3P47 ENSG00000236281 ENSG00000259700
LINC02724 TMEM126A AC112187.3 CROCC ENSG00000237148 LOC105371430 SNORA50A ENSG00000272195 ENSG00000268995 NEAT1 SPRING1P3 KRTAP9-1 AC098934.4 ENSG00000253582 TRBJ2-2 ENSG00000267002 ENSG00000230337 ARRDC4 ADAMTS18 MYO3B-AS1 CNTFR CLEC16A CCDC71 LOC339966 AC011595.2
ENSG00000268107 KCNAB3 ENSG00000250705 ENSG00000264644 EEF2 DUX4 PPP1R12A-AS1 METRNL AC093512.1 TMEM52 CTSA AGAP2 AC012065.4 BTBD7P2 RIF1 AL137127.1 RPL10P1 HSD17B11 DEFB129 ENSG00000223605 PDGFRA PAX2 LOC100421100 RNU6-214P GNB1L
SLC40A1 BAG2 AL365295.1 TFAP2A ARRDC1 RNU6-564P ATAD3B ENSG00000266373 MIR23A ENAH C12orf76 RNU6-223P ROBO3 POU5F1P4 HSD11B1L EHD2 STX19 ZNF321P PEX11G BRIP1 NUP85 B3GNT2 DBF4 AC137579.2 SAXO4
NMU ZNF784 C8G OSBPL10 DEPDC5 FAT1 AC092118.2 ZIC4 FLJ13224 BCL2L11 AL596094.1 TIAM2 LOC101929532 SNORD38D ENSG00000267299 RN7SKP111 MSL3P1 RCN1 PCP4L1 MYCNUT LOC102724135 MIR4484 KLHL35 SOCS5P5 MTND4P16
EMCN LOC124903808 ZNF606 ENSG00000270090 PURG AGAP12P ENSG00000236603 AL391095.3 AL157387.1 ENSG00000230474 ARID4B ALDH1A3 TP53INP2 NIPSNAP1 KCNQ3 ENSG00000238837 LOC124900193 DNAJB1 TMEM272 SPDEF APOL2 RADIL NPM1P48 RNU6-1045P MRI1
AC093865.1 TCP1 ENSG00000238042 ENSG00000227205 ENSG00000253438 GPX7 TBC1D12 NOTUM S1PR5 LOC101929408 LINC00993 MROH9 ENSG00000205596 ENSG00000270434 METTL26 KRT18P34 CXADR FBXW7 KCNH1 CENPQ ERICH6-AS1 MKKS TSHZ1 ENSG00000249623 TSPAN17
SPMIP10 CPNE7 CNPPD1 KCTD1 HDHD5-AS1 PMF1-BGLAP AC092140.1 SYT11 LEAP2 IPO9-AS1 ENSG00000229664 GPC1-AS1 MT-CO1 MYDGF HLA-DPB1 LOC100130748 ZDHHC2 ENSG00000214890 ENSG00000254240 AL022328.3 ENSG00000264813 TMEM25 ENSG00000200895 RN7SK CD248
ENSG00000270562 ENSG00000274059 ENSG00000261427 NDUFS2 DPY19L3 RNU6-757P CSTF3 ENSG00000259130 C5orf52 PLPP1 COL7A1 LINC01761 LOC105371773 TPPP2 ATF7IP2 PRKG2-AS1 SORD2P AARSD1 USP24 KCNJ3 ENSG00000211674 AADAC NQO1-DT LOC124900554 PDHX
DCN RPL23AP5 AC025278.1 ZNF32-AS1 ENSG00000249031 ENSG00000250962 ENSG00000267188 MIR6130 ENSG00000239203 ENSG00000261635 GALNS LILRB3 BAZ1B VAMP8 ENSG00000241362 KCTD6 EDA RNU6-141P CORO1C RNU6-1107P MAFF ASPH IQCK HVCN1 CAV2
ENSG00000281501 TRBV16 AC008897.2 DGKD CA5BP1 ENSG00000267592 RNU6-1190P DACT3-AS1 ENSG00000274347 ENSG00000259013 AL589684.1 IGSF21 AC027307.1 RNU6-178P AC090739.1 ATG2B AC021736.1 RNA5SP456 C9 ZDHHC16 ENSG00000224121 TCEA2 LOC101929488 VARS1 CLTCL1
TMEM167A ENSG00000231510 XPOT ENSG00000280187 SUPT3H TMEM238 RUNDC3A XK YTHDC1 TTLL6 RPL32P22 LINC01924 ELL MIR6806 NOP14 DUSP12 BAIAP2L1 BHLHE41 YWHAZ SNORD2 AC107884.2 CHML ENSG00000236527 PCF11 LINC00937
RFX5 SYNGR1 ENSG00000229325 SNHG5 PEX5 NPEPPS AGXT USP6NL-AS1 CCNT2 GPR149 INKA1 RNU1-109P ENSG00000277968 PCYT1B-AS1 TMEM164 ENSG00000244479 MYORG AL157871.5 KCNH8 FER1L6-AS1 KARS1 RNU6-1025P WDR53P1 LPP-AS2 ENSG00000232958
EIF4A1P4 ASB7 FOXN3-AS1 AP005131.7 DIO3 LHB DMAC2L ENSG00000276690 AC025287.2 ENSG00000236307 WASF3 PRKG1-AS1 AC027018.1 ENSG00000225205 CYP4F3 ENSG00000260870 PCDHAC2 SHMT2 CCDC91 RNU4-31P TRAPPC13 ENSG00000111850 ENSG00000223635 KLHDC4 SCCPDH
AC100832.2 HSDL1 MIR548I4 HMGCS2 LINC02174 EFS AC239868.3 AL590438.1 CYB561A3 DBF4B ENSG00000237585 ZSCAN29 CHD1L CLN3 MUC20 AC005786.2 AC068205.2 AC118754.2 LINC01215 ACHE SELENOI STX1A ENSG00000250214 RPS21-DT RPS27AP11
CUX1 GRPR ENSG00000270269 ENSG00000251516 LOC100421165 LOC100420576 BTBD2 CHRNB4 ENSG00000236025 AC073626.1 CA9 NBEAP2 PGBD1 SEPHS2 EHMT1 PTPMT1 MPZL2 MOXD2P INO80 GADD45GIP1 CASKIN1 ENSG00000271275 ENSG00000249743 KCMF1 ZBTB14
AC120349.1 ENSG00000238755 KRT8P3 ARF4 PIP5K1A NTSR1 RPL21P117 RPL9P14 ENSG00000279069 ENSG00000271220 ENSG00000254842 SMARCE1P1 LOC124903523 PSMG1 LOC124900449 FAM99B PPIB ZNF337 Z69733.1 AL035404.2 LRBA MIR3065 AL122010.1 SALL4P5 ENSG00000270549
PPP1R10 DDR1 AP001432.1 MED8 SFT2D2 DHCR7 ENSG00000229127 ENSG00000224602 ENSG00000228643 SMPDL3B ENSG00000253338 RAD52 EP400P1 AL136982.7 OR1J4 RNU5F-1 TAS2R2 RPL29 IGHA2 GRM5 PRSS57 CORO7 MESP1 CACNA1H SNORD45B
AC092468.1 ENSG00000253676 ENSG00000281182 ENSG00000227925 DDX6 AL596442.2 KIAA0753 HDGFL3 NOVA2 GS1-204I12.4 CXCR1 ENSG00000276680 ENSG00000248050 AL031773.1 ENSG00000266929 ENSG00000258278 AL596188.1 NME1 RHBDL3 ENSG00000255003 ENSG00000220347 AL137071.1 TMEM201 CLUHP3 ENSG00000226131
DOLK COPA SNRPB2 PDLIM2 GRIK4 AC018761.3 CYP2E1 UCP1 ENSG00000228721 ENSG00000260932 CRYL1 PDE1B LINC02563 PSAP NAA60 SLX4 AC005562.1 PKP3 ANKRD29 MIR3142HG MYPOP SLITRK5 RNU6-429P NPFF KATNIP
LRP1-AS PIGN INS AANAT FSIP1 RPS8P9 RNU6-1011P SGTB DCPS CCT8L2 TMEM231 SHC3 ENSG00000233885 IGKJ2 RECK BFAR ENSG00000261353 MIR6855 ATP6V1G1P2 ENSG00000280092 ENSG00000271680 ASPHD2 MIR4325 SNORD35A DOC2B
LAMA3 ENSG00000230124 PDGFA-DT ENSG00000262133 ADAMTSL3 OR51E2 FLI1 WDR86 ENSG00000279164 AC026726.1 BDP1 FAM215A AP002360.2 AC020651.1 SHLD2 RPL23AP66 ENSG00000233672 LINC02897 AIFM1 ENSG00000242634 SDR9C7 ATF7-NPFF SERTAD3-AS1 TERC ENSG00000249956
AP005899.1 ZNF621 LOC101927993 ENSG00000279450 SIRT6 SAPCD1 LOC124903587 PAN2 MIR338 MARCKSL1 RN7SL521P ACO2 RNF212-DT DENND1C TMEM116 FBXO30 GUSBP1 DSP TCEAL3 AUNIP MIR128-2 LINC02734 ENSG00000277694 RAB37 RNU6-1309P
Z82244.1 TEN1-CDK3 CSGALNACT2 HELLS ENSG00000257164 SRPRA CEP43 SLC7A5P1 AL357054.4 LOC124902828 LINC03146 SNORD25 AC027307.3 DIPK2A MID1IP1 ENSG00000270132 NDUFAF4 ENSG00000260650 PRSS23 ENSG00000279865 CUTALP NDUFA13 ENSG00000224063 PSMB2 ATP6V0B
LOC101929227 ZNF513 AC104819.3 RNASE11 ENSG00000213587 OARD1 KRTAP13-4 ENSG00000227087 HNRNPA1P19 SH2D6 SUSD1 RPL7P9 RNA5SP498 PSKH1 ENSG00000279840 AP000365.1 LINC03033 HOXC13 RAET1G PDK3 RN7SL589P ITGA7 LINC03052 HIST2H2AA3 SNORD12B
LINC01893 STIL RPL21P133 CD46P1 ENSG00000256615 AC091730.1 POU4F3 ENSG00000282922 F3 ENSG00000258120 MIR4316 HOXA4 AC078883.2 RAB27B SORD ENSG00000200488 ENSG00000219807 TSLIG2 YPEL3-DT AC008549.2 VEZT AL022310.1 C4orf50 ENSG00000256948 ENSG00000264443
MIR4254 LINC02728 RWDD1 AC005104.1 OTUD1 AMIGO3 TAX1BP3 KLK10 AC011005.4 TRAV24 WDR19 TSC22D1-AS1 ENSG00000225046 MIR1261 NEK7 LINC00924 IGF2R SECTM1 SLC35G1 NHLRC3 SPATA21 MMS22L AF127577.2 STX2 SEC14L1
ERF FNDC5 AC008608.2 LINC02099 MTND5P27 TMEM156 ENSG00000279693 CDC42EP3 S1PR4 MTA1-DT RN7SL330P EEF1A1P4 SNORD116-27 CENATAC ENSG00000270893 ENSG00000261471 ZDHHC6 PURPL AGTPBP1 BCL2L2 TAGLN AGBL1 HNRNPDL TMUB2 ENSG00000258186
MYRFL LINC02275 TMED3 ENSG00000229068 UBXN6 FKBP2 ENSG00000247844 USP32P1 CPNE6 TYSND1 KIAA2013 PSMF1 AC023158.2 CCHCR1 TBP BNC2 RNU6-763P LOC105375168 DDX59-AS1 ENSG00000254140 SNORA13 SLC39A3 RPS11P4 AIM2 ZNF44
AC010198.1 FBXL9P ENSG00000228976 CELF5 GNB5 MS4A7 RIN3 ENSG00000263237 RAB18 MSR1 AL354760.1 GPR19 RNU4-70P HHIP FAM86MP AC073508.3 RN7SL307P AP005482.2 RNU6-881P LOC124900203 ATP2B1-AS1 OR2J2 AC087741.1 ENSG00000257512 CYFIP1
GABRQ ENSG00000245970 AC100778.1 AC008948.1 RPL19P19 MBLAC1 AKAP13 GTF2IRD2B AC023906.2 ARSK PAK1 FDPSP9 TRAJ53 BCAT1 MIR548H3 RNU6ATAC19P ENSG00000202187 TTBK2 RSPO3 ENSG00000237242 LOC124900325 ZNF740 ERAP2 KRT18P9 TMEM74
EIF3L ENSG00000254584 MIR365A SIRT3 ATP6V0A1 ALPK2 LINC00347 ENSG00000279373 WDR55 ENSG00000258536 AC027031.2 ENSG00000233656 LRP11-AS1 WT1 MIR1229 ENSG00000254601 TNFRSF11A ENSG00000258197 ENSG00000164053 C8orf44 RNU6-665P CSF3R AFG3L1P ZNG1A C9orf78
ENSG00000227573 RNU6-995P DLX3 OLA1P2 AMOTL2 AL161716.1 LINC02777 BAIAP2L2 PERM1 CHIC1 SEZ6L LINC02532 TAGAP-AS1 UNC13A ZNF721 MEX3A AC020743.3 FBXO44 NFATC3 POR FLRT2-AS1 RPL36P15 ENSG00000274666 LINC02280 AP004609.3
ENSG00000235808 PPP1R26 LOC105370532 ENSG00000233047 RPL26 LOC100128362 NDUFB10P2 SLC35G2 ENSG00000260173 MIR345 DOLPP1 OLFML2B AC092120.1 EIF4E3 DCUN1D3 ZBED6 TOR3A AK9 SMARCE1P5 AL355490.2 ENSG00000276185 UBALD1 ABHD6 GCAT S100A6
LINC02371 ZNRD2 PDIA4 ENSG00000277907 SMIM10L1 RWDD2A RAI1 TMEM263 LOC100533653 UBXN1 LOC105377672 LRRN3 SPATA24 PAXIP1 LINC02323 CRABP1 SAA1 AL627171.1 UBE2V1P7 ALG1L1P ENSG00000228174 EBLN3P AC120498.10 LRRC2-AS1 AP003555.1
ENSG00000196605 ZACN ZDHHC14 ENSG00000254363 RNA5-8SP4 AL360091.2 LINC01925 SLC38A10 ENSG00000229140 PFAS AC127496.4 RPS23 B4GALT1-AS1 C1orf162 MED21 ENSG00000259404 POLR2DP2 KLC1 KDELR3 AC125494.1 RPL7AP7 ENSG00000255326 WDR83OS POLR2I PLSCR2
BDNF ENSG00000224126 D21S2088E LOC101927018 ENSG00000252190 TRIM31 ARK2N CCDC74B NUCB1 ENSG00000270876 ENSG00000257497 AC135782.3 TRAJ54 FGF14-IT1 ENSG00000254275 GLIPR1 ENSG00000233639 RNU6ATAC ZNF681 TMPRSS5 NCKAP1L VTRNA1-1 AC008083.4 LIMK2P1 RNU6-246P
SFPQ ERG28 SRP54 LINC00471 TEKT2 STH WDR20 TUBA3FP AC016885.2 PLP1 FBXO38 TMEM107 TMEM160 VPS8 ENSG00000236347 ENSG00000280211 SOX2-OT TICAM2 MARCHF7 DEPDC4 BMPR1B CEP20 MIA2 ENSG00000279613 SLC45A4
AKAP8 ENSG00000227543 KIF23 GREB1 AL050338.1 ENTPD1 MGAT5 ENSG00000254433 FLJ40288 NRXN2 TRAV5 ENSG00000261423 ENSG00000236312 RNU11 RPL10AP1 ENSG00000234689 ENSG00000224394 ENSG00000269303 WDR49 SCARB1 PPDPF KCNC4-DT LOC124906346 ENSG00000234569 SRP72
ENSG00000228265 ENSG00000200084 NACC2 TRAJ5 SNORA55 ARL4A LOC124900263 TFDP2 TMEM50A MID2 LINC02772 HAPSTR1 CD109 ENSG00000259286 XYLT1 LOC124906195 THOP1 ENSG00000250515 RPL26P26 ENSG00000270423 ENSG00000239500 LINC00174 SLC2A1-DT IRF8 ENSG00000262950
RN7SL310P ENSG00000226803 WDR62 RN7SL646P PLXNA3 MIR4740 SNORA2B FOSL1 EIF4A1P6 RNF225 GOLGA7 ACACB AC002456.1 E2F7 RNU5F-6P AL391421.1 GDPGP1 ENSG00000234142 ASNSD1 ANTXR1 CHKA RWDD4 AC013394.1 JAK1 FAM131A
RPL21P32 UQCRBP2 ENSG00000278973 NPTN CPB1 RPL7AP50 NOL4 MAN1A1 AL035420.3 AC109449.1 ING5 PIAS1 OR4C12 TNFRSF1B PCDHGA8 ENSG00000240429 ENSG00000273658 ZNF606-AS1 ENSG00000260081 TMEM120A CTSBP1 H3P3 ENSG00000278892 ANXA5 GSX1
ZFAT S100A14 LOC124900400 ENSG00000188460 PROM1 CDHR5 SGTA MEX3B ARFGEF1-DT ENSG00000279650 DNAJC17 KCNH5 MIR300 TAMALIN CENPPP1 RNA5SP352 FABP5P3 CTAGE10P ARHGAP27 H2AC25 LEMD1-AS1 RIC8A XIAP SWAP70 CENPU
ATP8B3 MIR337 ZSWIM3 MIR6504 FOXO1 AC034187.1 DNAJA4 SLC4A8-AS1 ENSG00000235586 FEM1C PHF21B ENSG00000259670 AFF3 MIR486-1 ENSG00000174325 ATAD3A CYP3A7 ENPP1 ENSG00000243280 GP1BA LOC100422549 ENSG00000278324 ENSG00000260342 KCNJ1 FJX1
ENSG00000204860 CHCHD3 HLA-L AC092567.1 PSEN1 FRMPD1 QTMAN TMEM62 PALMD HS3ST4 ACTN1-DT ERCC6L ENSG00000224614 MIMS1 LOC124900316 ENSG00000255299 LINC01635 ICAM4-AS1 MIR6728 ENSG00000226193 MYCBP2 NARF TRIM58 USP9X SGPP1
ZNF114 FAM25A ENSG00000229093 ENSG00000259621 C1QTNF9 SEC22C LYPD6 KRT18P39 MIR135B RNU4-58P RN7SL577P LINC01210 NUDT19P4 ENSG00000235141 AC018557.1 YIPF3 ENSG00000254817 MYO19 ENSG00000105793 C6orf89 ZFPM1-AS1 MIR4488 ENSG00000238058 RN7SL734P BCKDHB
TRAJ45 LPCAT1 SLC24A3-AS1 LOC124905067 ENSG00000218233 RAB44 REL AC145124.1 RBM12B-DT ENSG00000141979 JMY AC128709.1 PDP2 OLFM3 HMX2 PDXP FKBP1C ENSG00000270575 ENSG00000223751 FHL1 LINC00293 ENSG00000228816 RNU6-1223P TEX53 PDGFB
SLC35B2 ENSG00000231747 MCAM ENSG00000280364 ENSG00000258251 CSTF1 CARMIL2 TTC6 GAB1 RPL35 ENSG00000215790 DMAC2 RN7SL198P TTC23 TEDDM1 STAT2 ENSG00000176700 LMNB2 ENSG00000270983 PSMC3 LOC105375977 AHSA2P AL135818.1 INPP5E KRTAP4-2
SLITRK6 RPL31P28 TMEM229B OTX2P2 FCGR2A MTND4LP25 AC078962.3 MIR4790 CARD10 HOPX COBLL1 CCDC122 ENSG00000272894 ALCAM CDH12 UTP6 MMS19 ENSG00000257830 AC008764.7 ENSG00000257407 OR10R2 CTDSP2 ENSG00000229647 IFITM3P2 INPP5D
PTPRB ENSG00000167807 AC104170.2 ENSG00000236940 ENSG00000240002 ENSG00000223313 POU2F2 ZNF598 KAT2B IFT57 RASGRF1 AL390066.1 MS4A5 ACSS2 LRRC2 CREB3L3 ROR2 WDFY2 AL356753.1 ENSG00000251437 KDM7A-DT ENSG00000256248 DHCR24 SNCB ENSG00000232783
MRPL54 AC092431.1 PLA2G4C-AS1 UBAC2 ENSG00000233037 ENSG00000235701 CXCL8 HMGN2P26 ENSG00000232743 ENSG00000220412 OAS2 LUM ENSG00000273066 TTC24 AC074011.1 ANKRD11-AS3 ENSG00000280054 PAQR5 AC093423.2 CDK17 SOCS4 LEF1 AC010719.1 ACOX2 AC011747.2
ENSG00000279792 AC008885.2 RASSF8-AS1 IDH3B TMED9 ENSG00000234104 COP1 AC108727.1 NFE2L3 MT2A BBS9 SPEF2 STAU2 RPS27AP16 DERL1 DPY19L3-DT ENSG00000227038 EIF1P5 ENSG00000224518 FXR1 AC138057.1 TAF15 MIR196A1 RNU6-395P RPL13
AL031666.3 TLE4 RNPC3P1 ENSG00000278967 ATOSB AC026461.3 IPO9 ENSG00000197670 MICAL3 RASA4B MIR548AW TIGD7 SATB1 ENSG00000236430 AL591686.1 NUP107 AC074286.1 SNX29P2 C11orf24 ENSG00000278830 POLE3 ATP6V0E1P4 ENSG00000253535 LRP2BP ENSG00000261067
FBXL22 PIK3C2G DAPK3 SYP PRPSAP1 AL137141.1 ENSG00000280205 AC254633.1 AC008280.3 INTS6L-AS1 AC026523.1 ENSG00000236928 FMR1-AS1 THAP7-AS1 RNU6-1328P CBX1 LOC105369728 ENSG00000270149 ENSG00000235013 PRKD3-DT RPS2P32 AC007064.2 DYNLL1 PRKACB FUT1
IQCM RNU5A-7P AL135937.1 ENSG00000230140 TDH-AS1 TGIF2-RAB5IF TDO2 AC099541.1 BLTP3B CTPS2 ENSG00000233327 ELF3 ENSG00000268643 NATD1 GYG1 CCDC30 XKR4-AS1 PACS2 SETMAR FKBP10 MIRLET7A1HG ENSG00000214347 PRKCH TMUB1 ENSG00000237804
DDX27 TRAJ49 NEPRO-AS1 ARFGEF1 NANOGP3 ZNF268 SLC2A3 LST1 ENSG00000280283 HMGCL HEXD BYSL ENSG00000254215 AP001437.1 ENSG00000267120 AC083799.1 CYCSP5 DHODH FNDC11 AC004232.1 ENSG00000246898 MMP2 ENSG00000239112 RNU6-753P RPL21P80
MRPS31 LEMD2 ENSG00000236862 ENSG00000275161 DHX36 ADCY3 NR2F2 USP53 AC099343.2 AC091588.1 SOWAHD A2M AC008676.1 EZR SRSF10 MIR4289 NAXD NCKAP1 ENSG00000280347 C1QTNF4 RCSD1 ENSG00000261637 ENSG00000240974 ZNF343 ENSG00000236146
GREB1L AC007485.1 LGALS14 LOC124905170 MTMR9LP DDC-AS1 ENSG00000229486 ZC3H15 C17orf58 SLC15A2 PIK3C3 AL121759.2 CST4 MINK1 HSPD1P12 RNU6-464P SLC35C1 MIR4797 GALNT17 ARRDC2 GARIN3 RNU7-134P ENSG00000196951 ENSG00000228076 COBL
NUP210 RPH3A MARK2 PAG1 ENSG00000188086 RNU2-58P ADH5P3 TNFRSF1A RITA1 AC010980.1 RPL36AP29 C19orf47 ARNT2 HBP1 RNF10 PKIB JTB-DT ENO1 RECQL EXOSC3 CHMP2A ENSG00000272281 ENSG00000260914 NAT9 NDUFA8P1
IQCH-AS1 TMEM219 SFT2D3 EWSAT1 TWF1 SLC22A11 LINC03013 ENSG00000227514 HNMT ENSG00000244422 C10orf53 NCOA7-AS1 PCBP2-OT1 ENSG00000260602 ZNF565 RBFA AC138646.1 SPINT3 MEA1 LOC124903037 BHLHA15 MUC19 IL36G PLEKHA6 PSMB7
ENSG00000272259 LOC101928053 GNS ROCK1 CYP2W1 LCP1 PUM1 LINC03135 IFRD1 LOC124900228 MIR3142 TAB1 ENSG00000267452 C2CD2 LOC100422637 DNAJC13 ENSG00000223984 ENSG00000256222 SYT10 MCRIP2 BTBD7 RCL1 FERMT3 PGCKA1 ENSG00000278995
HEBP2P1 AC112721.1 LINC02965 TBC1D9B CDPF1 DNAH2 ENSG00000227838 AC016994.1 RAD23A ENSG00000236646 RPL36AP23 CES2 SDK1-AS1 AP002892.2 ENSG00000232445 ENSG00000277718 ENSG00000248105 THEM4 PPP1R3F ENSG00000280049 ENSG00000229249 LOC105372480 SSTR5-AS1 LOC101927143 SYNPO2L
AGBL5 LOC101929538 SLC16A4 AC012485.2 AC078795.1 PGD DEPDC1-AS1 ZDHHC18 PABPC4L MIR4654 NPB AGPAT4-IT1 ARRDC3 PLEKHB2 RPTN SPRING1 AURKAIP1 ANKRD44-IT1 NAP1L1 ZNG1B RN7SL14P MANEAL DNAAF4-CCPG1 XPNPEP1 AMANZI
HAT1 NAXE CEP295NL H3P9 ENSG00000258311 ENSG00000198211 TAS2R62P AL008733.1 ENSG00000213997 C8orf34 AL359378.1 TACR1 THSD7B ARHGEF37 LINC01524 ENSG00000243007 PCNP ENSG00000280265 AC012313.7 AC010641.1 TMEM209 ADAMTS16-AS1 STOML1 LOC124900266 TM2D3
LINC01767 RRP36 JADE3 AC023813.4 CHD7 AC008033.3 AC022509.3 PKMYT1 PEX10 MRPS9 NACAP6 DLL4 OR7E116P TMEM132E IMPDH2 CYCS RNA5SP155 VDAC3 TRMT10B ELMOD2 LINC02863 CASP7 MIR4804 CDK14 ENSG00000263096
USP39 TPGS1 RNU6-570P ENSG00000242292 VASH2 POP4 CLN5 NEU3 ENSG00000279962 ENSG00000214881 KY ENSG00000258591 SLC16A6 ENSG00000252096 MSRB2 ENSG00000248114 PBX4 ENSG00000257680 ENSG00000230585 SHROOM4 ATP6V0E1 BRPF1 RNF187 LINC01872 LOC100422622
NEUROD2 WDR48 CARM1 PLA2G4E-AS1 GORASP1 ENSG00000237974 RPS27AP14 SCD5 HMG20B ENSG00000270381 STK11IP RNU6ATAC9P AC100778.3 SPACA9 LRRC8E PTPN21 MAP3K10 ENSG00000213204 ZNF81 ENSG00000273497 AC019254.1 AC100778.2 CYP39A1 RN7SL502P GNG7
IL33R U4 HSF1 AC010245.2 AC100788.1 DYNC1LI1 PLPPR3 RPL22 TRAPPC3L LINC02502 MYL6B-AS1 ZER1 ENSG00000259512 SETD9 LINC01332 SERBP1 ACTR1A PRELID3B CHST8 ENSG00000278050 AC243960.1 ENSG00000257921 MYO7A ENSG00000271608 LINC00896
CES1 ENSG00000256898 PAXIP1-DT MPP7 AC105384.1 FAM76B TRAJ17 ENSG00000280326 RNA5S12 AC008667.3 ENSG00000258777 C1orf21-DT ZWILCH MTND4P12 TECTB SOX12 PSPN MSGN1 RBM15B SENP1 RPSAP48 TEX9 PPAN OSTF1 LOC124900438
EPN1 TRIM28 CHP2 PVALB AC244197.2 MIR1538 SPATA17-AS1 SLC12A9-AS1 POLR3F ENSG00000223416 AC118653.1 AL031432.3 AC112236.2 SOBP AC012360.2 NTPCR ENSG00000164393 ENSG00000273009 ENSG00000229585 AL603840.1 DHDH AL080251.1 CGN DCUN1D4 ENSG00000278999
GRIA3 ZDHHC3 ENSG00000248458 FAM187A ENSG00000276730 SGMS2 ENSG00000231916 DNAI2 MAPK10 CRTAM BNIP3P32 LINC01251 CIMAP3 EBPL ISY1 CMC2 LINC01271 DHX58 TMEM198B ENSG00000268784 ATP8B2 AL442638.1 IGHV3-23 LINC01791 ENSG00000254699
C19orf53 AC090116.1 AC012358.3 ENSG00000238055 RBM34 ENSG00000223509 RPL27A ARFGEF2 RNF2 AMOTL1 ENSG00000259712 ZNF295-AS1 MIR1322 CASP2 SCX ZBTB39 ENSG00000226818 ENSG00000242687 INCA1 ARHGEF16 ENSG00000258748 ENSG00000224555 AC008507.2 MYBPC3 ENSG00000280214
ENSG00000223797 RNU1-88P PCYT1B TRIM64C SIGLEC6 ESF1 ENSG00000283224 ZNF12 MIA2-AS1 ENSG00000229836 UBC RN7SKP273 NDUFV1-DT EBI3 CYP4F26P AC073464.1 ENSG00000257402 ORC4 SNORD38B PSMB8-AS1 NOSIP LARP1BP2 MIR933 PBXIP1 GNAI2
HAUS7 ASIC3 MAVS THUMPD2 MRPL40P1 LOC105274304 ENSG00000249301 SYT7 ADTRP H4C11 ENSG00000219930 YIF1A ALG8 ENSG00000253257 HDAC1P2 MEOX1 ENSG00000251003 RNU6-711P HMGB3P3 LINC02028 ADAMTS1 PPP1R16B SUCO ZNF594-DT TRAV29DV5
AC113398.2 TPRKB ENSG00000225975 ENSG00000216938 LOC102723413 TRAJ48 ENSG00000261326 PANO1 WNT16 AC008063.2 SLC9A4 RN7SKP11 ZKSCAN4 HSD17B6 ENSG00000166848 SELENOP ENSG00000270344 SEC14L5 CIAO2A AC063923.2 FIBCD1 KYNU CCZ1 ATP1A4 RRP1B
PPP6R2 AC254629.1 HJURP ENSG00000268992 ENSG00000226212 C3orf18 SMCO4 LINC02521 AP003392.4 PANX1 RNA5SP97 SACM1L MKLN1 HDAC9 CEP83 BBS4 ANKRD23 SP6 ENSG00000275784 PPP1R3D P2RX1 CCNE1 DNAJC12 ZDHHC20P2 MIR130AHG
NECTIN1 SLC16A10 ENSG00000259269 RN7SKP60 REELD1 IGLV6-57 LNX2 PCSK9 RNU6-664P EGLN2 GOSR1 ENSG00000267750 HEXIM2 CR848007.1 AC008635.1 RC3H1 CALHM5 LOC124903417 ICAM3 BCL2L14 AC116021.1 LOC101928965 ENSG00000276107 ZG16B PIGH
MIR135A1 TMC7 ATP8B1 MSL1 USP38-DT GPSM3 KAT6B NPC1 ENSG00000235166 ODF2 DUT-AS1 SLC66A3 EEF1AKMT1 HNRNPA3P17 PLEKHN1 ZFYVE1 ENSG00000271758 LINC02093 ENSG00000277511 CLEC9A RPL5P25 EBLN2 ENSG00000205794 LZIC B3GNT7
CD177 RPS13P6 SERPINB7 SGO1P1 GSDMB TAS2R7 HEXIM2-AS2 NFATC4 ENSG00000223982 LNCOC1 IGHV3-57 ENSG00000223436 LINC01433 ZNF541 CEP170B NPW LINC02981 ENSG00000235848 PUM2 SSRP1 SRP9 ENSG00000269588 FHIT RPS4XP22 AL391869.1
